microRNA set: CYLD
Species: Homo sapiens
Database: miEAA, NPInter precursor

microRNAs (3):
hsa-mir-320a hsa-mir-421 hsa-mir-6766
